microRNA set: NOVA1
Species: Homo sapiens
Database: miEAA, NPInter mature

microRNAs (49):
hsa-miR-548e-3p, hsa-miR-518f-3p, hsa-miR-2053, hsa-miR-101-3p, hsa-miR-369-3p, hsa-miR-2115-3p, hsa-miR-429, hsa-miR-519b-3p, hsa-miR-3152-3p, hsa-miR-374a-3p, hsa-miR-146b-3p, hsa-miR-4255, hsa-miR-518e-3p, hsa-miR-520c-3p, hsa-miR-146a-3p, hsa-miR-142-3p, hsa-miR-519c-3p, hsa-miR-548a-3p, hsa-miR-214-3p, hsa-miR-670-3p, hsa-miR-519a-3p, hsa-miR-548o-3p, hsa-miR-548f-3p, hsa-miR-132-3p, hsa-miR-1323,
hsa-miR-517-5p, hsa-miR-199a-3p, hsa-miR-548x-3p, hsa-miR-1284, hsa-miR-526a-5p, hsa-miR-570-3p, hsa-miR-378a-3p, hsa-miR-200b-3p, hsa-miR-655-3p, hsa-miR-1244, hsa-miR-339-3p, hsa-miR-523-3p, hsa-miR-3129-5p, hsa-miR-136-3p, hsa-miR-199b-3p, hsa-miR-188-3p, hsa-miR-522-3p, hsa-miR-212-3p, hsa-miR-32-3p, hsa-miR-518d-3p, hsa-miR-454-3p, hsa-miR-370-3p, hsa-miR-200c-3p, hsa-miR-626
